Gene set: sco1
Organism: Homo sapiens
Source: Harmonizome dataset GeneRIF Biological Term Annotations
Set type: biological term
Association: gene-biological term associations from literature-supported statements describing functions of genes
Measurement: association by literature curation
SCO1 cytochrome c oxidase assembly protein. Mammalian cytochrome c oxidase (COX) catalyzes the transfer of reducing equivalents from cytochrome c to molecular oxygen and pumps protons across the inner mitochondrial membrane. In yeast, 2 related COX assembly genes, SCO1 and SCO2 (synthesis of cytochrome c oxidase), enable subunits 1 and 2 to be incorporated into the holoprotein. This gene is the human homolog to the yeast SCO1 gene. [provided by RefSeq, Jul 2008] (NCBI Entrez Gene Database, 6341)

Genes (5):
SCO2, COX20, COX17, MT-CO2, SCO1
